Organism: Homo sapiens
Source: Gene Ontology annotations
Aspect: biological process
Evidence codes: IBA biological aspect of ancestor

Genes annotated directly (2):
- EXOSC10 (exosome component 10): involved in, IBA
- ZCCHC7 (zinc finger CCHC-type containing 7): involved in, IBA

GO term: nuclear polyadenylation-dependent snoRNA catabolic process
The chemical reactions and pathways occurring in the nucleus and resulting in the breakdown of a small nucleolar RNA (snoRNA) molecule, initiated by the enzymatic addition of a sequence of adenylyl residues (polyadenylation) at the 3' end the target snoRNA.
Identifier: GO:0071036
Parent terms: is a sno(s)RNA catabolic process; is a nuclear RNA surveillance
